# decreased compact bone area

Organism: Mus musculus (genes given as human orthologs)
Source: Harmonizome dataset MPO Gene-Phenotype Associations
Set type: phenotype
Association: gene-phenotype associations from phenotyping studies of knockout mice
Measurement: association by various assays depending on phenotype

reduction in the total amount of cross-sectional area of compact bone tissue (Mammalian Phenotype Ontology, MP_0010968)

Genes (9):
ESR1, KLF10, THRA, COL1A2, WWOX, ANKRD11, WNT16, PDIA3, NLRP3

Link: http://www.informatics.jax.org/searches/Phat.cgi?id=MP:0010968
